CD8+ T Cell Stomach Human
Homo sapiens, Enrichr library CellMarker 2024

Set type: marker genes of a cell type
Resource: http://bio-bigdata.hrbmu.edu.cn/CellMarker/

Genes (10):
CD3E, CD8A, CD8B, GZMA, GZMB, GZMK, IFNG, PRF1, PTPRC, TNFSF11
